# BHLHE41 (basic helix-loop-helix family member e41)

Organism: Homo sapiens
Source: ChEA3 tissue library, lung
Content: genes co-expressed with the factor in samples of this tissue

Co-expressed genes (300):
MARCO, STAC, FBP1, CXCL16, OSCAR, ALOX5, SNX10, CYP27A1, MS4A7, GRN, PLBD1, C1QA, CD68, OLR1, CTSD, C1QB, ABCG1, ARRDC4, MS4A4A, SLC11A1, LPL, VSIG4, CD300LF, GPD1, ALDH2,
OSBPL11, MSR1, HCK, SIRPB1, LTA4H, EMILIN2, RMDN3, LAIR1, ATP6V1B2, HLA-DRA, UBE2E2, SPI1, FIG4, PCOLCE2, FGR, MRC1, TREM1, ALAS1, IFI30, CTSS, NLRC4, MCEMP1, SLC31A2, HEXB, NCF2,
SLCO2B1, MAN2B1, SLC15A3, CD86, C1orf162, MCOLN1, PPARG, NR1H3, SIDT2, PTPRO, FKBP15, FABP4, IRF8, CD163, ENPP4, HK3, PILRA, FAM89A, RNF13, ACP5, CAPG, SOAT1, CYBB, FCGR3A, ADTRP,
MS4A14, THEMIS2, RAB20, ZMYND15, C1QC, GLUL, SERPING1, ADA2, SLC49A3, LY86, KMO, RNF130, PPT1, TYROBP, RRAGD, CCR1, PSAP, TLR8, FLVCR2, KLF11, GLIPR2, FCGRT, HLA-DPA1, CD300C, OTUD1,
SECTM1, HLA-DMB, PRSS36, ADPRH, ARL11, CD5L, MOB3B, TFEC, TREM2, THBD, SOWAHD, SCPEP1, P2RX7, GLDN, IQSEC3, PTAFR, C3AR1, HLA-DMA, FFAR4, PLA2G15, CNDP2, DPEP2, HLA-DRB3, FPR3, ADAMTSL4,
SIGLEC1, SERPINA1, MARCHF1, ASAH1, DCSTAMP, SLC19A3, DDO, CTSB, C8B, LAPTM5, RETN, DRAM2, GUSB, HLA-DQB1, PRAM1, TNFSF13, TMEM150B, GM2A, WI2-1896O14.1, APOC1, FAR2, MMP19, PIK3AP1, FABP3, FDX1,
IL3RA, SNX2, TCF7L2, GPA33, LIPA, MYD88, SIRPA, TRPV2, GGA2, RBP4, NCEH1, DNASE2B, APOBR, CTB-134H23.3, LPCAT2, IRF5, IFNGR2, LYN, KCNA10, DOK3, GPNMB, RPS6KA1, ALOX5AP, STX12, GAA,
CTBS, TNNI2, C20orf202, STX11, NHLRC3, LDHD, CCL18, MR1, ACSL1, INHBA, AP5B1, CD33, SLC7A7, APOE, PLEKHO2, LRRC25, CTSC, GCHFR, C2, HLA-DPB1, TMEM52B, SAMHD1, HNMT, NCKAP1L, SDC2,
CCRL2, ATP6V1A, SLC27A3, CD74, CSGALNACT2, LAMP2, CD4, PLEKHB2, GPR137B, PLIN2, ABHD5, LILRB4, CD101, MANBA, FABP5, ATP6AP1, NCF1, LYZ, SYK, ALDH1A2, ANPEP, ITGAM, LILRB3, PNPLA6, FGD5,
FCER1G, TPP1, SIRPB2, FCGR1A, IQSEC1, MGAT1, SLC43A2, GALNT12, CLEC7A, PARP12, CEBPB, ITGAX, HSD3B7, CORO2A, HLA-DRB1, TYMP, COLEC12, CYRIA, SLC6A12, LRRFIP1, UNC93B1, MAN1A1, EGR2, CIMAP1C, PTPN6,
DNASE2, SIGLEC12, ACOT4, SLC47A1, GRB2, DENND5A, CREBL2, OPN3, ADAP2, FGD2, TMEM127, PRKCD, CELA2B, ZCCHC2, COL8A2, TLR1, SIGLEC9, TCIRG1, MAFB, MOGAT1, MKNK1, HK2, CREG1, TLR4, SLC2A6,
AOC3, CPVL, P2RX4, RXFP2, LILRA6, TMEM38B, CLEC12A, ABCG2, TCN2, OASL, LILRB1, IL10RB, CD274, CLIC2, APIP, SLFN11, RNF144B, NMB, B3GNT5, ATG7, SLAMF8, ACKR3, SH2B3, SLC29A3, GRK3
